Set: mitochondrial matrix
Species: Homo sapiens
Database: Harmonizome dataset GO Cellular Component Annotations 2023
Description: The gel-like material, with considerable fine structure, that lies in the matrix space, or lumen, of a mitochondrion. It contains the enzymes of the tricarboxylic acid cycle and, in some organisms, the enzymes concerned with fatty acid oxidation. (Gene Ontology, GO_0005759)
Link: http://amigo.geneontology.org/amigo/term/GO:0005759
Set type: cellular component
Association: gene-cellular component associations from curated gene annotations
Measurement: association by literature curation

Genes (356):
HOGA1, TXNRD2, SHMT2, HYKK, GLUD1, HMGCS2, MCAT, BTD, MRPL28, MTRF1L, ELAC2, ERBB4, PCCB, FECH, PRDX3, MTHFD2, RPS3, ACSS1, BCAT2, MTERF1, ALDH6A1, PCK2, COQ5, MRPL48, ATP5F1E,
PRORP, GPX1, GOT2, LYRM7, CA5A, ACAD10, PDK3, ALDH5A1, MRM2, WARS2, PUS1, CLPX, ACSM3, PDHA1, BCKDK, FASTK, SCO2, ATP5F1A, AKR1B15, MMUT, ACAT1, IDH3A, NADK2, PCCA, POLDIP2,
MRPL40, ETFB, AK4, SUCLG1, THEM5, ERAL1, D2HGDH, FOXO3B, MCCC1, METTL4, MRPL35, DARS2, GLS2, PDPR, HSD17B8, ABCE1, ACSM4, ACAD8, FDX2, CA5B, FXN, NDUFA7, GADD45GIP1, ARG2, CS,
MRM1, MTG2, SSBP1, MTHFD1L, LDHAL6B, KARS1, IDH2, NUBPL, GFM2, TFAM, NDUFS8, HSPA9, GRPEL1, HARS2, NAGS, CCAR2, PITRM1, HSD17B10, RARS2, MRPL43, IARS2, PDK1, CASQ1, FH, POLG2,
MRPL51, PAM16, ETHE1, TEFM, OTC, GARS1, SUOX, TFB1M, IBA57, ARHGAP11B, OGDH, TIMM44, ALKBH7, CPS1, MECR, SUCLG2, COASY, DNAJA3, ACADL, ACADVL, OXCT2, LONP1, LACTB2, CBR4, PDK4,
MRRF, OGDHL, HADHA, ACSM6, NUDT13, FASTKD5, FAHD1, KRT17, REXO2, PDE12, TRMT61B, OAT, METTL17, PPTC7, ACSM2B, NUDT1, CDK1, ATP5F1B, GLDC, SARS2, ACSM1, DNAJC19, YARS2, THEM4, DMGDH,
ATXN3, ISCA2, RIDA, IVD, PDE2A, PYCR2, CCNB1, GPT2, PPA2, BDH1, MPST, SOD1, BCKDHA, CYP27A1, ACSF3, COQ3, C1QBP, OGG1, ALAS1, NDUFAB1, OXA1L, LRRK2, MTRES1, HMGCL, ALAS2,
ACP6, ATP5F1D, UQCC2, FARS2, ABAT, PDP1, ACADM, PPM1K, FASTKD1, GFM1, HIBADH, ME3, TYMS, NDUFS2, FASTKD4, MRPL13, DLD, PDSS1, NT5M, MCCC2, GLS, HIBCH, GCSH, HSP90B2P, ISCA1,
MRPL18, ACOT9, NDUFS7, SOD2, MTG1, MRPL11, TK1, PDHB, GSTK1, MTERF4, BCKDHB, MRPL20, LYRM4, FDXR, SMDT1, NUDT9, MMAB, ECHS1, PHYKPL, ECI1, POLG, FOXO3, MRPL57, GRPEL2, PTCD1,
FPGS, NR3C1, ACADS, MRPL58, AADAT, MMAA, ME2, NDUFA9, ETNPPL, NAXD, DHFR2, GSR, HSPE1, HSPD1, ABHD10, ATP5F1C, PRIMPOL, ETFDH, ACAA2, SUPV3L1, FTMT, ACADSB, MRM3, TRMT5, ACOT2,
AUH, MRPL39, ACSM5, ADPRS, METTL15, NAXE, PDHX, AMT, NDUFS3, MRPL14, SIRT3, DGLUCY, MCEE, IDH3G, NMNAT3, DHTKD1, TP53AIP1, ACSF2, LIAS, MRPL34, FDX1, TFB2M, HTD2, POLRMT, MRPL37,
MLYCD, TRNT1, MTHFS, TMLHE, QARS1, AASS, NDUFB8, ACSS3, TRIT1, TRMT10C, RNASEL, AGXT2, DLAT, MTHFD2L, ASPNAT, NUDT2, DNAJC15, SIRT5, ADHFE1, MRPS22, ISCU, PDK2, GSTZ1, IDH3B, ACSS2,
BLOC1S1, ETFA, ETFBKMT, CYP11A1, LIPT1, TWNK, ALDH7A1, FASTKD2, ACO2, ARL2, PDP2, MARS2, ALDH4A1, PYROXD2, ALDH1L2, MRPS14, DECR1, BOLA3, SARDH, DBT, SIRT4, MRPL9, ACSM2A, NDUFS1, SUCLA2,
PDSS2, GCDH, GLRX5, DLST, MRPL49, GLYAT, CLPP, OXCT1, NFS1, PYCR1, ARL2BP, NDUFAF7, PDHA2, TXN2, NSUN3, LIPT2, LARS2, ATP5PB, TSFM, MRPS12, NSUN4, ALDH1B1, FASTKD3, PRDX5, ALDH2,
TST, BCO2, DGUOK, MDH2, MTERF2, MAIP1
